FOXO6 (forkhead box O6)
Homo sapiens, ChEA3 tissue library, breast

Content: genes co-expressed with the factor in samples of this tissue

Co-expressed genes (300):
PAK4, MACROD1, WNT7B, NR2F6, NHSL3, SLC25A10, GPR137, CAMSAP3, EFNA3, TJP3, REPIN1, ZNF467, ALDOA, MAZ, PWWP2B, SLC2A4RG, RAB15, PPP1R37, SAMD1, ZNF768, SLC4A2, DGKZ, NXPH4, SPATA2, RBBP8NL,
ZNF296, ZFPL1, SAMD10, TAF6, DLX3, PPFIA3, PRSS22, FAM110A, IMPDH1, YBX2, TP53I11, CORO1B, P2RY6, FBXL19, GPS1, FA2H, SAPCD2, ZNF213, POR, NECTIN2, PRKCSH, MTA1, CACFD1, IRF2BP1, SPNS2,
SLC29A2, CDK2AP2, LRRC45, MEN1, VPS37C, FBRS, B3GAT3, PACSIN3, PYGO2, TMEM132A, LMTK3, P2RX2, RNF208, LOC440461, SPINDOC, PPP4C, QPRT, SSH3, ABHD16B, EPN3, NACC1, TMEM184A, PGAP6, TINCR, SOX12,
ARHGEF16, NELFA, DVL3, CLPTM1, FIZ1, TBC1D10B, SCAF1, PODXL2, SLC5A6, G6PD, WDR24, MED25, ATP6AP1, ABCA2, RAB3A, ZNF316, DYNC2I2, SULT2B1, ABCD1, TAF6L, RAB40C, SYNE4, ZNF865, MCRIP2, STK11IP,
RAB1B, AJM1, AKT1, HSD11B2, CCDC97, FAM234A, DDR1, DHRS13, GATA2, ADGRL1, SEZ6L2, ROGDI, CHMP1A, NPDC1, MYG1, CNNM4, PRSS8, TSPAN15, PLEKHH3, PPDPF, ZC3H3, ARRDC1, RAB17, BCKDHA, MBOAT7,
RHBDD2, ZBTB12, TRIM11, CXXC5, PRRT3, RUSF1, DBNDD1, SRMS, SYVN1, PIAS4, TCEA2, EPS8L1, CYB561, MTSS2, SLC52A3, TMEM125, CLDN3, PCNX3, ZBTB7B, ZMIZ1, ULK1, MARCKSL1, STARD10, DNAAF5, TEAD3,
SLC25A1, UBALD1, RNF40, CBX4, ARHGEF19, SPATA2L, RABL6, HSF1, PTPA, VGLL1, MYH14, GET4, SPINT1, CLDN4, SOX13, ZNF444, CTXN1, BAHD1, ZNF628, CRIP2, GFER, KCNC3, NAA60, CPTP, ZBTB45,
STRA13, CDC42BPG, SREBF1, TFAP2C, MT-ND4, COMTD1, MARK2, KLC2, CBX2, ANAPC2, GSE1, CDAN1, EHMT2, PIGQ, INTS1, ZNF787, HDHD3, SH2B2, CDH24, KDF1, SMARCA4, INPPL1, SUSD2, PIK3R2, COPE,
CRABP2, ZNF687, PTOV1, ATP13A1, KRT19, PRR36, DUS1L, IRX3, CGN, PFKL, FAM222A, RARA, STRN4, MAP3K11, FAM89B, FBRSL1, EPN1, MB, CHERP, FAM174B, TUT1, CIZ1, GNAS, BRF1, IDH2,
GRINA, PRXL2B, RHOV, TAF4, KCTD13, PLXNB2, GMEB2, TRIM26, AP1M2, CNNM3, CCDC106, GTF2IRD1, POMGNT2, JUP, CENPB, IRX5, TNRC18, RCOR2, CEP131, POLD1, FASTK, TPRN, MRPS26, GNB2, KREMEN2,
MBD6, POLD2, GRK2, GAA, ZBTB42, ESRP2, BCL9L, PLPPR2, HGS, GPAA1, ENTPD2, OXLD1, DCXR, LHPP, SF3A2, LLGL2, MMEL1, NDOR1, FBXW5, B4GALNT4, ATG4D, DPM2, MGRN1, AMDHD2, ADRM1,
WBP1, TRMT61A, TMEM54, ZNF777, NOC4L, RAVER1, SPDEF, HES4, OGFR, LRRC26, NME4, HACL2, TECR, EVPL, RHPN1, NAXD, TKFC, SLC52A2, KLRG2, IQCE, P2RY2, AKT1S1, ERGIC3, SLC29A3, ZNF205
